microRNA set: NONMMUG018995
Species: Mus musculus
Database: miEAA, NPInter mature

microRNAs (8):
mmu-miR-291a-3p, mmu-miR-294-3p, mmu-miR-295-3p, mmu-miR-302b-3p, mmu-miR-302d-3p, mmu-miR-409-3p, mmu-miR-433-3p, mmu-miR-665-3p
